# camp response element binding

Organism: Homo sapiens
Source: Harmonizome dataset GO Molecular Function Annotations 2015
Set type: molecular function

Interacting selectively and non-covalently with the cyclic AMP response element (CRE), a short palindrome-containing sequence found in the promoters of genes whose expression is regulated in response to cyclic AMP. (Gene Ontology, GO_0035497)

Genes (12):
ATF2, ATF6, ATF6B, CREB1, CREB3, CREB3L1, CREB3L2, CREB3L3, CREB3L4, E4F1, HMGA2, JUN

Link: http://amigo.geneontology.org/amigo/term/GO:0035497
